NONHSAG039944
Homo sapiens, miEAA, NPInter mature

microRNAs (3):
- hsa-miR-1306-3p
- hsa-miR-28-3p
- hsa-miR-3681-3p
